Mucous cells, Gut
Mus musculus, singleCellBase

Subtypes: Gland mucous cells
Papers: Single-cell transcriptome analysis identifies distinct cell types and niche signaling in a primary gastric organoid model | R-spondin-3 induces secretory, antimicrobial Lgr5 + cells in the stomach
Tissue: Gut

Markers, PMID 30872643 (1):
Muc6

Markers, PMID 30872643 (1):
- Muc5ac (mucin 5, subtypes A and C, tracheobronchial/gastric)

Markers, PMID 31235935 (1):
- Muc5ac (mucin 5, subtypes A and C, tracheobronchial/gastric)
